# hsa-miR-647

Organism: Homo sapiens
Source: Harmonizome dataset TargetScan Predicted Conserved microRNA Targets
Set type: microRNA
Association: target gene-microRNA associations predicted using conserved miRNA seed sequences
Measurement: association by computational motif search

microRNA 647. microRNAs (miRNAs) are short (20-24 nt) non-coding RNAs that are involved in post-transcriptional regulation of gene expression in multicellular organisms by affecting both the stability and translation of mRNAs. miRNAs are transcribed by RNA polymerase II as part of capped and polyadenylated primary transcripts (pri-miRNAs) that can be either protein-coding or non-coding. The primary transcript is cleaved by the Drosha ribonuclease III enzyme to produce an approximately 70-nt stem-loop precursor miRNA (pre-miRNA), which is further cleaved by the cytoplasmic Dicer ribonuclease to generate the mature miRNA and antisense miRNA star (miRNA*) products. The mature miRNA is incorporated into a RNA-induced silencing complex (RISC), which recognizes target mRNAs through imperfect base pairing with the miRNA and most commonly results in translational inhibition or destabilization of the target mRNA. The RefSeq represents the predicted microRNA stem-loop. [provided by RefSeq, Sep 2009] (NCBI Entrez Gene Database, 693232)

Genes (299):
PRRX1, TMEM91, PKDCC, GRIPAP1, RAB1A, CIROZ, PFKM, ZBTB44, MLIP, SCN8A, ATP8A2, HNRNPF, ARK2C, AFF3, RNF208, DNAH5, CLVS1, MOSPD2, CPEB2, ARID1A, ARHGEF15, DCUN1D3, ZFHX4, CAMK2G, UPF3B,
CNOT2, PPP1R14D, TRIM52, CERS5, AP3M1, ARNT, TMEM115, DCX, TMEM174, FBXL19, ICOS, PRKG1, NFIX, PLEKHA4, UBE2L6, SSR3, NIPBL, SESN2, GABRB2, EXOC5, CDH1, SECISBP2L, THAP6, PAPOLG, TSPAN33,
QTMAN, ZDHHC22, POLR1D, CHD1, HNRNPUL2, ALCAM, L2HGDH, IGSF10, PSME3IP1, FAM3C, MAP3K3, NR2F2, LGALSL, NCOA1, PTTG1IP, CBLL1, SURF4, ILRUN, LMO4, SLC9A9, SORL1, TRAK2, WDR64, CCDC6, UBE4A,
TRIQK, SLC9A6, KCTD4, TRABD2B, RCC1, ZC3H18, HIF3A, SMURF1, MOCS1, GGCX, PPDPF, ENOSF1, LHX9, ATF7IP2, TCAIM, FOXJ1, CRCP, CDRT4, KMT2D, LIX1, MAGED2, GIGYF1, ADAP2, FAM107A, TBX15,
DPYSL2, SMIM12, MIER1, SEMA4D, HAAO, DVL3, ARMC8, XYLT1, ZNF609, SMARCA5, ATP6V1G1, ABCC1, PPM1H, NAMPT, PALM2AKAP2, CHRNA10, PTGFRN, NOVA1, KCNH1, CISD3, AAK1, CYP2S1, CPT2, HAPLN1, RTL6,
BICRAL, CRY2, TTC4, ZC3H7B, EIF4A2, EFEMP1, KALRN, CACNA1B, MTMR6, SPTB, SLC24A4, CBX5, PPIL6, SLC44A1, TMEM248, TBL1XR1, ATRN, ADPGK, KCNK17, PITPNM3, DESI1, PIGO, PPM1A, CDIP1, LRFN4,
EGLN2, VSTM2L, KCNH4, C1orf21, CPLX1, TSC1, SH3KBP1, EAF1, KPNA1, PRR12, TVP23C-CDRT4, VSIG10L, ASPH, PBX1, FOXP2, CEP350, SYVN1, ARID2, BNC2, SMAD2, MFNG, TCF20, RSKR, GPATCH8, ADGRB1,
AK3, CDIN1, ICA1L, DAGLA, NHSL1, CADM3, AMOTL1, SLC30A7, ATG7, PTPRB, ITPR2, KDM6A, TMEM143, ZNF618, SRF, KLF6, DUSP15, RNF8, OTUD5, NR1I2, RBM8A, NRN1, DPYSL3, TXLNB, CCSER2,
HNRNPA1, UBR5, TBC1D20, FOXJ2, MAP3K10, SUPT16H, PRMT6, MAP3K9, MPPED2, EPS8L2, EFNB3, SEPTIN11, ACVRL1, QSER1, CAPN12, SMG5, C3orf70, LPCAT3, UTP25, CSNK1G1, INSYN2A, SOX12, SCNN1A, SMPD3, STX1A,
RNF41, CRTAP, MED1, KLLN, ZDHHC7, CEP41, PTPN14, CPLX2, ATG2A, CCDC120, LDLRAD4, NUMBL, GIT1, MINK1, SAMD12, ARFIP2, USH1G, WASF2, KANSL3, WBP1L, FHIP2B, PSD4, FRMPD4, PLXDC1, GJD3,
RRP15, KPNA4, KIAA0930, TRIM66, SPRED1, FAM222B, PCNX1, H1-0, SMAD5, SOCS7, ST8SIA2, SELENON, SMCR8, ZCCHC24, CYB5R5, CCNT2, POU2F1, KIF1C, HDX, CBFA2T3, CNNM1, TENM4, ENDOD1, RORA, LCOR,
APBB2, LIN7C, SLC8A2, STC2, GDF11, ADCY1, HEYL, SPRY4, ZFHX3, C10orf105, RUNX1T1, ARHGAP26, NFIB, MAP3K13, PHF24, TEAD1, ADGRL1, NPTXR, KIF1A, SSH1, TNNI1, SLC22A3, LMX1B, ASB6

Link: http://www.targetscan.org/cgi-bin/targetscan/vert_70/targetscan.cgi?mirg=hsa-miR-647
